Organism: Canis lupus familiaris
Source: Gene Ontology annotations
Aspect: biological process
Evidence codes: IEA electronic annotation

Genes annotated directly (1):
- GDF9 (growth differentiation factor 9): involved in, IEA

GO term: regulation of progesterone secretion
Any process that modulates the frequency, rate or extent of progesterone secretion.
Identifier: GO:2000870
Parent terms: is a regulation of female gonad development; is a regulation of steroid hormone secretion
Regulates: regulates progesterone secretion
